GO term: synaptonemal complex
Species: Candida dubliniensis CD36
Database: Gene Ontology annotations
Description: A proteinaceous scaffold found between homologous chromosomes during meiosis. It consists of 2 lateral elements and a central element, all running parallel to each other. Transverse filaments connect the lateral elements to the central element.
Identifier: GO:0000795
Parent terms: is a synaptonemal structure
Aspect: cellular component
Evidence codes: IEA electronic annotation

Genes annotated directly (1):
- CD36_20320 (SUMO ligase): located in, IEA
